# Infantile myofibromatosis

Organism: Homo sapiens
Source: Enrichr library Rare Diseases GeneRIF ARCHS4 Predictions
Set type: genes associated with a disease
Resource: https://www.ncbi.nlm.nih.gov/gene/about-generif

Genes (199):
ABL1, AC255361.1, ACTN1, ACVRL1, ADAM9, ADAMTS2, ADAMTS7, ADGRA2, ADGRL2, ADORA1, AFAP1, ANGPTL2, ANO6, ANTXR1, APP, ARHGAP21, ARHGAP31, ARHGEF12, ARHGEF17, ARHGEF25, ATP2B4, BCAR1, BGN, BMP1, BMPR2,
C1R, CALD1, CALU, CAVIN1, CCDC80, CD248, CDC42BPB, CDC50A, CDH11, CDH5, CHST3, CLIC4, CLIP2, CLMP, CNOT12, CNTNAP1, COL12A1, COL15A1, COL16A1, COL1A1, COL1A2, COL3A1, COL4A1, COL4A2, COL5A1,
COL5A2, COL6A1, COL6A2, COL6A3, CRIM1, CTIF, CTNNA1, CYTH3, DAB2, DAB2IP, DCHS1, DCTN1, DDR2, DKK3, DLC1, DOCK1, DOCK4, DOCK6, DSE, DYNC1H1, ECE1, EFEMP1, EFEMP2, EHD2, EMILIN1,
ENG, EPAS1, EVC, EXOC6B, FBLN2, FBLN5, FBN1, FERMT2, FKBP9, FNDC3B, FSTL1, FZD4, GAS6, GASK1B, GPC1, HEG1, HSPG2, HTRA1, HTRA3, IGFBP4, IL6ST, ISLR, ITGAV, ITGB1, ITGB5,
JCAD, KANK2, KIRREL1, LAMA2, LAMA4, LAMB1, LAMB2, LAMC1, LIMS2, LPAR1, LRP1, LRRC32, LTBP1, LTBP2, MAP4, MCAM, MEGF8, MMP14, MMP2, MPDZ, MPRIP, MPZL1, MRAS, MRC2, MXRA8,
MYL9, MYLK, MYO1C, MYOF, NCKAP1, NCS1, NDST1, NID1, NID2, NRP1, NRP2, NTN4, PALLD, PALM2AKAP2, PARVA, PCDHGA12, PCOLCE, PHLDB1, PIP5K1C, PLXND1, PMP22, PPFIBP1, PRRX1, PTPN14, PTPRB,
PTPRM, PTPRS, PXDC1, PXDN, RAB11FIP5, RAI14, RGL1, ROBO4, RPS6KA2, RUSC2, SAMD4A, SASH1, SCARB2, SDC3, SELENON, SERPINH1, SETD7, SH3PXD2A, SH3PXD2B, SLIT3, SMTN, SNX33, SNX9, SPARC, SPOCK1,
SPRED1, SPSB1, SPTAN1, SPTBN1, SRPX, SSH1, TANC1, TEAD1, THBS1, THY1, TIMP2, TJP1, TNS1, TNS2, TNS3, TNXB, TPM4, TRIO, TSPAN9, VCL, VWF, ZBTB47, ZCCHC24, ZFYVE9
